Compound: AFD(R)
Species: Homo sapiens
Database: Probes & Drugs

Targets (4):
- S1PR4 (sphingosine-1-phosphate receptor 4): agonist; biochemical pActivity 8.35
- S1PR5 (sphingosine-1-phosphate receptor 5): agonist; biochemical pActivity 8.85
- S1PR3 (sphingosine-1-phosphate receptor 3): agonist; biochemical pActivity 8.6
- S1PR1 (sphingosine-1-phosphate receptor 1): agonist; biochemical pActivity 8.6; cellular pActivity 8.4
